Organism: Homo sapiens
Source: PathWhiz, Enrichment Map gene sets

Genes (10):
- B4GALT1 (beta-1,4-galactosyltransferase 1)
- CANT1 (calcium activated nucleotidase 1)
- CMPK1 (cytidine/uridine monophosphate kinase 1)
- G6PC1 (glucose-6-phosphatase catalytic subunit 1)
- GALT (galactose-1-phosphate uridylyltransferase)
- LALBA (lactalbumin alpha)
- NME2 (NME/NM23 nucleoside diphosphate kinase 2)
- SLC2A1 (solute carrier family 2 member 1)
- SLC35A2 (solute carrier family 35 member A2)
- UGP2 (UDP-glucose pyrophosphorylase 2)

Pathway: Congenital Disorder of Glycosylation CDG-IId
Identifier: PW000555
